Relations of Homo sapiens CLASP1 in curated interaction databases, through Pathway Commons

CLASP1 interacts with ACTR1A (BioGRID) [PMID 35271311]; ACTR2 (BioGRID) [PMID 35271311]; ARHGEF2 (BioGRID) [PMID 29089450]; ARHGEF38 (IntAct/BioGRID) [PMID 28514442, 33961781]; ARL6IP6 (BioGRID) [PMID 35271311]; ARL8A (BioGRID) [PMID 35271311]; BSG (IntAct/BioGRID) [PMID 28514442, 33961781]; CAMSAP2 (BioGRID) [PMID 34079125]; CAPZA2 (BioGRID) [PMID 35271311]; CBY1 (IntAct/BioGRID) [PMID 27173435]; CCDC102A (BioGRID) [PMID 33961781]; CCNF (BioGRID) [PMID 36114006]; CDC14A (BioGRID) [PMID 28675297]; CDC5L (IntAct/BioGRID) [PMID 20467437]; CENPE (BioGRID) [PMID 35271311]; CENPJ (IntAct/BioGRID) [PMID 24613305, 26496610, 26638075, 35271311]; CFTR (IntAct) [PMID 36012204]; CIT (BioGRID) [PMID 31586073]; CKAP5 (BioGRID) [PMID 30217970]; CLASP2 (BioGRID) [PMID 35271311]; CLIP1 (BioGRID) [PMID 34079125, 35271311]; CLIP2 (BioGRID) [PMID 11290329]; CLIP4 (BioGRID) [PMID 35271311]; CNPY3 (BioGRID) [PMID 36966971]; CNTRL (IntAct/BioGRID) [PMID 26638075].
CLASP1 interacts with DAB1 (BioGRID) [PMID 28285824]; DCLK2 (IntAct/BioGRID) [PMID 32707033]; DCTN1 (IntAct/BioGRID) [PMID 26638075, 34079125, 35271311]; DCTN2 (BioGRID) [PMID 35271311]; DCTN3 (BioGRID) [PMID 35271311]; DCTN4 (BioGRID) [PMID 35271311]; DISC1 (IntAct) [PMID 31413325]; DST (IntAct) [PMID 26496610]; DYNC1H1 (BioGRID) [PMID 35271311]; DYNC1I2 (BioGRID) [PMID 35271311]; DYNC1LI1 (BioGRID) [PMID 35271311]; DYNLRB1 (BioGRID) [PMID 35271311]; DYNLT1 (BioGRID) [PMID 35271311]; E2F3 (IntAct) [PMID 22157815]; EFTUD2 (BioGRID) [PMID 28515276]; EIF4ENIF1 (BioGRID) [PMID 34133714]; ELAVL1 (BioGRID) [PMID 19322201]; ESR1 (IntAct/BioGRID) [PMID 31527615]; FAXC (BioGRID) [PMID 33961781]; FBXW7 (BioGRID) [PMID 25720964]; FMR1 (IntAct) [PMID 31413325]; GAN (BioGRID) [PMID 26460568]; GCC2 (BioGRID) [PMID 26344197, 35271311]; GSK3A (BioGRID) [PMID 36779422]; GSK3B (BioGRID) [PMID 36779422].
CLASP1 interacts with GYPA (BioGRID) [PMID 33961781]; H2AP (BioGRID) [PMID 33961781]; HDLBP (BioGRID) [PMID 36244648]; HSCB (IntAct/BioGRID) [PMID 28380382]; HSPA8 (BioGRID) [PMID 32687490]; HTT (IntAct) [PMID 17500595]; JAKMIP1 (BioGRID) [PMID 35271311]; JAKMIP2 (IntAct/BioGRID) [PMID 25416956]; KIF1B (IntAct) [PMID 20852589]; KIF2A (BioGRID) [PMID 34079125, 35271311]; KIF2C (BioGRID) [PMID 35271311]; KRT8 (BioGRID) [PMID 34079125]; LAMP1 (BioGRID) [PMID 35271311]; MACF1 (BioGRID) [PMID 35271311]; MAP4 (BioGRID) [PMID 30217970]; MAPRE1 (BIND/IntAct/BioGRID/HPRD) [PMID 15631994, 23001180, 26496610, 34079125, 35271311]; MAPRE3 (BIND/BioGRID/HPRD) [PMID 15631994, 34079125]; MAPT (IntAct) [PMID 35063084]; MARK2 (IntAct/BioGRID) [PMID 26496610]; MARK3 (BioGRID) [PMID 29089450]; MED18 (BioGRID) [PMID 35271311]; MIS12 (BioGRID) [PMID 35271311]; MTNR1A (IntAct/BioGRID) [PMID 26514267]; MTNR1B (IntAct/BioGRID) [PMID 26514267]; MYO1C (IntAct/BioGRID) [PMID 26496610].
CLASP1 interacts with NIN (IntAct/BioGRID) [PMID 26638075, 35271311]; NTRK1 (BioGRID) [PMID 25921289]; PAFAH1B1 (BioGRID) [PMID 35271311]; PHKG2 (IntAct/BioGRID) [PMID 26496610]; PHLDB2 (IntAct) [PMID 20852589]; PLEKHA4 (BioGRID) [PMID 31091453]; PTBP3 (IntAct) [PMID 22575643]; RAF1 (BioGRID) [PMID 36244648]; RCBTB2 (BioGRID) [PMID 35271311]; RIGI (BioGRID) [PMID 32513696]; RNF4 (BioGRID) [PMID 29180619]; RNF41 (IntAct/BioGRID) [PMID 26496610]; RPN2 (BioGRID) [PMID 36168628]; SFN (IntAct/BioGRID) [PMID 36931259]; SNCA (BioGRID) [PMID 36634849]; SNPH (BioGRID) [PMID 29898993]; SPAG5 (IntAct) [PMID 20852589]; SPICE1 (IntAct/BioGRID) [PMID 26638075]; SRP14 (IntAct/BioGRID) [PMID 30021884]; SRPK2 (BioGRID) [PMID 26167880]; SYBU (IntAct/BioGRID) [PMID 28514442, 32296183, 33961781]; TRAPPC2 (BioGRID) [PMID 35271311]; TRAPPC2B (BioGRID) [PMID 35271311]; TRIM25 (BioGRID) [PMID 29117863]; TRIM36 (BioGRID) [PMID 34079125].
CLASP1 interacts with TRIM67 (BioGRID) [PMID 36215168]; TUBA1A (IntAct) [PMID 27291054]; TUBA1B (BioGRID) [PMID 35271311]; TUBB3 (IntAct) [PMID 27291054]; TUBB4B (BioGRID) [PMID 35271311]; VCL (BioGRID) [PMID 34079125]; VCP (BioGRID) [PMID 23383273]; VIRMA (BioGRID) [PMID 29507755]; WEE1 (BioGRID) [PMID 36736316]; XPO1 (BioGRID) [PMID 26673895]; YWHAB (IntAct/BioGRID) [PMID 24255178, 28514442, 33961781, 35271311, 36931259]; YWHAE (IntAct/BioGRID) [PMID 17979178, 35271311, 36931259]; YWHAG (IntAct/BioGRID/HPRD) [PMID 15324660, 17353931, 28514442, 33961781, 35271311, 36931259]; YWHAH (IntAct/BioGRID) [PMID 17979178, 28514442, 33961781, 35271311, 36931259]; YWHAQ (IntAct/BioGRID) [PMID 28514442, 33961781, 35271311, 36931259]; YWHAZ (IntAct/BioGRID) [PMID 28514442, 33961781, 35271311, 36931259]; ZDHHC5 (IntAct) [PMID 31402609]; ZRANB1 (BioGRID) [PMID 35944360]; ZW10 (BioGRID) [PMID 22939629].